Organism: Homo sapiens
Source: Enrichr library DepMap CRISPR GeneDependency CellLines 2023
Set type: genes whose CRISPR knockout reduces the fitness of a cancer cell line
Resource: https://depmap.org/

Genes (227):
ADAT3, FASN, BRIP1, LCE1B, OST4, VPS45, MARCHF5, SMS, GNPNAT1, CAB39, NDUFB4, KPNA6, TIMM8A, PTTG1, DOCK6, MMP10, FURIN, MT2A, RCOR2, FANCI, HNRNPA1L2, IST1, GOLT1B, JUNB, PPA2,
CPAP, ATXN10, HBS1L, HAPSTR1, SERINC4, EIF5B, FERMT3, SLC7A6, EGR2, KRTAP5-1, DCAF6, PRKACG, KATNB1, SCAF4, MTR, UAP1, MOG, C1QTNF4, TM7SF2, RNF212B, EFR3A, MRPS9, VPS37C, DROSHA, CYB5B,
BET1, IMMT, ICE2, SLC25A5, LAMTOR4, TRIP13, GNAQ, RRAGC, CD2BP2, PALB2, UBE2T, OR51I2, ZNF658, EZH2, VTI1B, MRPS28, SCG5, ZFC3H1, OR4D9, CWC25, LGALS9B, PTBP1, ZNHIT1, REV3L, KRTAP5-3,
ZNF479, INS, FRG2C, ITGB1, CBX4, RPL41, INTS15, RNF40, TSC22D2, AHNAK, PLEKHB1, AK2, NACA2, TMEM230, OR4X1, PRPF39, EMC4, LIN54, KDM8, CDC25B, ZBTB7A, CDCA3, HSPA13, SLC22A25, BRAT1,
MMACHC, YME1L1, DPM2, HNRNPUL2, TNNT2, MRPS25, KCNJ9, ECM1, STT3A, ZNF236, CXXC1, PLAAT5, ADAM11, MYO1H, ALG8, OLFML3, ARPC2, WDR73, CIT, UMPS, DPH1, KLF16, GOLGA6L6, KCND3, BMI1,
RMI2, MARK2, NXT1, NPAS4, MYBL2, SFTA2, TMEM242, MRPL28, CRIPT, PITRM1, MRPL19, AIFM1, RANBP1, SLC7A1, ACACA, EML3, FOLH1, TUBE1, SLC7A5, NSRP1, ALX3, KLF5, MED10, CTDNEP1, H2AC8,
SHLD2, NUP58, PRB2, TADA3, CBLL1, FAM168A, KRABD5, POM121, CCDC12, INTS13, SLC22A9, TLN1, CAD, SNRNP48, PCNX3, CDC25A, ASH2L, CERS2, VPS36, NFE2L3, EGFR, SLC2A1, UBE3A, ASF1A, ARID1A,
WAC, SRRM2, RING1, INTS14, BRCA2, NDUFA9, MIIP, TMSB10, UBIAD1, PNISR, TXNDC9, RTTN, PNKP, RIPK3, MRPL24, ALG6, RBSN, MTA2, ADH5, CST6, RBM18, PRDM10, FOXM1, NAMPT, MS4A8,
POLR1G, SUZ12, DOLPP1, FPGS, SLC4A7, C9orf78, MTRR, ZC3H13, TAPT1, GZMH, HSP90AB1, C19orf25, H2BC3, IFITM2, NSMCE2, RBM12, RBM10, PDCL3, PGM3, LENG1, ARHGEF7, STAMBP, MED24, GOLGA8R, EPB41L5,
DICER1, CDK6

Gene set: Shmac 5
